# seborrheic keratosis

Organism: Homo sapiens
Source: Rat Genome Database disease ontology annotations
Evidence codes: EXP inferred from experiment; IAGP association of genotype and phenotype; IEP expression pattern

Benign eccrine poromas that present as multiple oval, brown-to-black plaques, located mostly on the chest and back. The age of onset is usually in the fourth or fifth decade.

Genes annotated directly (3):
- ANXA1 (annexin A1): IEP PMID:8919037
- FGFR3 (fibroblast growth factor receptor 3): IAGP from ClinVar PMID:10053006
- PIK3CA (phosphatidylinositol-4,5-bisphosphate 3-kinase catalytic subunit alpha): EXP from CTD; IAGP from OMIM; IAGP from ClinVar PMID:15016963; 2 more

Identifier: DOID:6498
Synonyms: keratosis seborrheica; seborrheic keratoses
Parent terms: is a keratosis; is a acanthoma; is a skin benign neoplasm
